# MEX3A

Organism: Homo sapiens
Source: miEAA, NPInter mature

microRNAs (19):
- hsa-miR-1264
- hsa-miR-1275
- hsa-miR-142-3p
- hsa-miR-221-3p
- hsa-miR-222-3p
- hsa-miR-3121-3p
- hsa-miR-3148
- hsa-miR-3163
- hsa-miR-335-3p
- hsa-miR-340-3p
- hsa-miR-362-3p
- hsa-miR-369-3p
- hsa-miR-374a-3p
- hsa-miR-374b-3p
- hsa-miR-4275
- hsa-miR-501-3p
- hsa-miR-5590-3p
- hsa-miR-614
- hsa-miR-625-3p
